GO term: fat cell differentiation
Species: Homo sapiens
Database: Gene Ontology annotations
Description: The process in which a relatively unspecialized cell acquires specialized features of an adipocyte, an animal connective tissue cell specialized for the synthesis and storage of fat.
Identifier: GO:0045444
Synonyms: adipocyte cell differentiation; adipocyte differentiation; adipose cell differentiation
Parent terms: is a cell differentiation
Child terms with annotated genes: white fat cell differentiation (12); brown fat cell differentiation (15); beige fat cell differentiation (3)
Aspect: biological process
Evidence codes: IBA biological aspect of ancestor; IDA direct assay; IEA electronic annotation; IEP expression pattern; IMP mutant phenotype; ISS sequence or structural similarity; NAS non-traceable author statement; TAS traceable author statement

Genes annotated directly (26):
- ZBTB7A (zinc finger and BTB domain containing 7A): involved in, IMP PMID:14701838
- AKT2 (AKT serine/threonine kinase 2): involved in, TAS PMID:21432781
- GATA2 (GATA binding protein 2): involved in, IMP PMID:20705609
- OSBPL8 (oxysterol binding protein like 8): involved in, IDA PMID:23028956
- PSMB8 (proteasome 20S subunit beta 8): involved in, IMP PMID:21881205; IEA
- C1QTNF3 (C1q and TNF related 3): involved in, IEP PMID:20739398
- ZFPM2 (zinc finger protein, FOG family member 2): involved in, IMP PMID:20705609; IEA
- ATF5 (activating transcription factor 5): involved in, IMP PMID:24216764; IEA
- FITM1 (fat storage inducing transmembrane protein 1): involved in, IBA; IEA; ISS PMID:18160536
- FITM2 (fat storage inducing transmembrane protein 2): involved in, IEA; ISS PMID:18160536
- IL11 (interleukin 11): involved in, NAS PMID:1828438
- FOXO1 (forkhead box O1): involved in, ISS PMID:22510882
- METRNL (meteorin like, glial cell differentiation regulator): involved in, IEA; ISS PMID:24393292
- SMAD6 (SMAD family member 6): involved in, IDA PMID:23455153
- TCF7L2 (transcription factor 7 like 2): involved in, IDA PMID:10937998
- CIDEA (cell death inducing DFFA like effector a): involved in, IEA; ISS (occurs in brown adipocyte) PMID:18509062
- OSBPL11 (oxysterol binding protein like 11): involved in, IMP PMID:23028956
- TMEM120A (transmembrane protein 120A): involved in, IMP PMID:26024229; IBA; IEA
- TLE3 (TLE family member 3, transcriptional corepressor): involved in, IDA PMID:21459326
- RETN (resistin): involved in, IBA; IEA
- HMGA2 (high mobility group AT-hook 2): involved in, IMP PMID:17624332; IMP PMID:7606786
- ERAP1 (endoplasmic reticulum aminopeptidase 1): involved in, NAS PMID:11056387
- WNT5B (Wnt family member 5B): involved in, NAS PMID:19577541
- TMEM120B (transmembrane protein 120B): involved in, ISS; IBA; IEA
- TFAP2B (transcription factor AP-2 beta): involved in, IEP PMID:16373396; IEA
- MED1 (mediator complex subunit 1): acts upstream of or within, IDA PMID:12037571

Genes annotated directly: involved in, ISS; IEA (20):
ALOXE3, BBS2, BBS4, BBS9, CBY1, CEBPA, CLIP3, EGR2, EP300, FFAR2, GDF6, INHBB, KLF4, MKKS, NR4A1, NR4A2, NR4A3, SENP2, STEAP4, TRIM32

Genes annotated directly: involved in, IEA (10):
ADIG ARL6 BBS1 CNTN2 FFAR4 GDF10 GRK5 PIAS1 PLCB1 TTC8

Genes annotated directly: involved in, ISS (7):
MAFB, PPARG, BBS7, MEST, BSCL2, SOX8, SDF4

Shown not to apply (1):
- PID1 (phosphotyrosine interaction domain containing 1): involved in, IDA PMID:16815647

Further genes annotated to more specific terms (19):
ADIPOQ ATF2 BCAT2 CEBPB CTBP1 CTBP2 EHMT1 NPR2 PER2 PNPLA3 PPARGC1A PRDM16 PTGS2 SACK1A SIRT1 SLC39A13 UCP1 YTHDC1 ZNF516
